Gene list: PMC5752532-oncotarget-08-109436-s005.xlsx-Up-Cancer Research 2
Species: Homo sapiens
Database: Enrichr library Rummagene signatures
Study: PMC5752532
Set type: gene sets mined from supplementary tables of open-access papers
Resource: https://rummagene.com/

Labelled up (10):
ARL6IP1, CDK1, FOXM1, IMMT, KIF14, KIF23, MCM3, MELK, RAD21, RFC4
